# CLSTN1

Organism: Homo sapiens
Source: Enrichr library BioPlex 2017
Set type: proteins that physically interact with the named protein or belong to its complex
Resource: http://bioplex.hms.harvard.edu/

Genes (16):
- ADAM33 (ADAM metallopeptidase domain 33)
- APBA3 (amyloid beta precursor protein binding family A member 3)
- CDCP1 (CUB domain containing protein 1)
- CHST8 (carbohydrate sulfotransferase 8)
- DEFA5 (defensin alpha 5)
- GINM1 (glycosylated integral membrane protein 1)
- GML (glycosylphosphatidylinositol anchored molecule like)
- LRRTM1 (leucine rich repeat transmembrane neuronal 1)
- LYPD5 (LY6/PLAUR domain containing 5)
- MGAT4C (MGAT4 family member C)
- P2RX5 (purinergic receptor P2X 5)
- PCDH20 (protocadherin 20)
- PCDHA4 (protocadherin alpha 4)
- PVRIG (PVR related immunoglobulin domain containing)
- SCGB1D1 (secretoglobin family 1D member 1)
- SLAMF1 (signaling lymphocytic activation molecule family member 1)
